GO term: transforming growth factor beta binding
Species: Mus musculus
Database: Gene Ontology annotations
Description: Binding to TGF-beta, transforming growth factor beta, a multifunctional peptide that controls proliferation, differentiation and other functions in many cell types.
Identifier: GO:0050431
Synonyms: TGF-beta binding; TGFbeta binding
Parent terms: is a growth factor binding; is a cytokine binding
Aspect: molecular function
Evidence codes: IBA biological aspect of ancestor; IDA direct assay; IEA electronic annotation; IPI physical interaction; ISO sequence orthology; ISS sequence or structural similarity

Genes annotated directly (20):
- Tgfb3 (transforming growth factor, beta 3): enables, ISS; ISO
- Tsku (tsukushi, small leucine rich proteoglycan): enables, IPI with Tgfb1 PMID:22995554
- Itgav (integrin alpha V): enables, ISS
- Acvr1 (activin A receptor, type 1): enables, IDA PMID:12054694; IEA; ISO
- Tgfbr2 (transforming growth factor, beta receptor II): contributes to, ISO | enables, IPI with Tgfb1 (has input Tgfb1) PMID:17878231; IBA; IEA; ISO
- Twsg1 (twisted gastrulation BMP signaling modulator 1): enables, IEA; ISO
- Eng (endoglin): contributes to, ISO | enables, IDA PMID:8194490; IEA; ISO
- Ltbp1 (latent transforming growth factor beta binding protein 1): enables, IEA; ISO
- Tgfbr3 (transforming growth factor, beta receptor III): contributes to, ISO | enables, IDA PMID:17295310; ISO; IEA
- Wfikkn1 (WAP, FS, Ig, KU, and NTR-containing protein 1): enables, IBA; IEA; ISO
- Vasn (vasorin): enables, IBA; IEA; ISO
- Ltbp4 (latent transforming growth factor beta binding protein 4): enables, IBA; ISO
- Acvrl1 (activin A receptor, type II-like 1): enables, IEA; ISO
- Lrrc32 (leucine rich repeat containing 32): enables, IPI with UniProtKB:P17125 PMID:28912269; IBA; IEA; ISO
- Hyal2 (hyaluronoglucosaminidase 2): enables, IPI with UniProtKB:P01137 PMID:19366691
- Wfikkn2 (WAP, follistatin/kazal, immunoglobulin, kunitz and netrin domain containing 2): enables, IBA; IEA; ISO
- Nrros (negative regulator of reactive oxygen species): enables, IPI with Tgfb1 PMID:29909984; IBA; IEA; ISO
- Tgfbr3l (transforming growth factor, beta receptor III-like): contributes to, IBA
- Tgfbr1 (transforming growth factor, beta receptor I): contributes to, ISO | enables, IPI with Tgfb1 (has input Tgfb1) PMID:17878231; ISO; IEA; ISS
- Chrdl1 (chordin-like 1): enables, IDA PMID:11401399

Genes annotated directly: enables, ISO (4):
Cd36, Ltbp3, Agrn, Thbs1

Shown not to apply (1):
- Acvr2b (activin receptor IIB): enables, IDA PMID:1326537
